non-syndromic X-linked intellectual disability 96
Mus musculus, Alliance of Genome Resources disease annotations

A non-syndromic X-linked intellectual disability characterized by mild to moderate intellectual disability that has material basis in hemizygous mutation in SYP on chromosome Xp11.23.

Identifier: DOID:0112035
Synonyms: INTELLECTUAL DISABILITY, X-LINKED 96; MRX96; XLID96; X-linked intellectual developmental disorder 96; X-linked mental retardation 96
Parent terms: is a non-syndromic X-linked intellectual disability; is a X-linked recessive disease
Evidence codes: IEA electronic annotation

Associated genes (1):
- Syp (synaptophysin): implicated via orthology, IEA based on SYP (Hsa)
